Compound: NORDEFRIN
Species: Homo sapiens
Database: Probes & Drugs

Targets (9):
- RECQL (RecQ like helicase): biochemical pActivity 4.6
- ADRA1A (adrenoceptor alpha 1A): biochemical pActivity 5.55
- TDP1 (tyrosyl-DNA phosphodiesterase 1): biochemical pActivity 5.95
- KDM4E (lysine demethylase 4E): biochemical pActivity 4.97
- ADRA2A (adrenoceptor alpha 2A): biochemical pActivity 5.44
- FBXO3 (F-box protein 3): biochemical pActivity 5.35
- ADRA2C (adrenoceptor alpha 2C): biochemical pActivity 5.54
- MAPT (microtubule associated protein tau): biochemical pActivity 5.05
- ADRA2B (adrenoceptor alpha 2B): biochemical pActivity 5.58
